# Fam212b

Organism: Mus musculus
Source: miEAA, miRTarBase mature

microRNAs (13):
mmu-miR-1251-5p, mmu-miR-329-3p, mmu-miR-362-3p, mmu-miR-377-3p, mmu-miR-3967, mmu-miR-466f-3p, mmu-miR-466i-3p, mmu-miR-466q, mmu-miR-467f, mmu-miR-5121, mmu-miR-669c-3p, mmu-miR-7663-5p, mmu-miR-7680-3p
